# central nervous system vasculogenesis

Organism: Sus scrofa
Source: Gene Ontology annotations
Aspect: biological process
Evidence codes: IEA electronic annotation

The differentiation of endothelial cells from progenitor cells during blood vessel development, and the de novo formation of blood vessels and tubes in the central nervous system. The capillary endothelial cells in the brain are specialized to form the blood-brain barrier.

Genes annotated directly (1):
- ENG (endoglin): involved in, IEA

Identifier: GO:0022009
Parent terms: is a vasculogenesis
